Organism: Homo sapiens
Source: miEAA, miRTarBase mature

microRNAs (44):
- hsa-miR-548h-5p
- hsa-miR-8084
- hsa-miR-548au-5p
- hsa-miR-374b-5p
- hsa-miR-369-3p
- hsa-miR-7156-3p
- hsa-miR-548k
- hsa-miR-559
- hsa-miR-548ae-5p
- hsa-miR-548ak
- hsa-miR-548ad-5p
- hsa-miR-548j-5p
- hsa-miR-15b-5p
- hsa-miR-4789-5p
- hsa-miR-1206
- hsa-miR-3121-5p
- hsa-miR-548o-5p
- hsa-miR-6505-5p
- hsa-miR-548bb-5p
- hsa-miR-548c-5p
- hsa-miR-5692b
- hsa-miR-548d-5p
- hsa-miR-5692c
- hsa-miR-548ap-5p
- hsa-miR-7153-3p
- hsa-miR-548as-5p
- hsa-miR-3662
- hsa-miR-6516-3p
- hsa-miR-548am-5p
- hsa-miR-548av-5p
- hsa-miR-8054
- hsa-miR-548ab
- hsa-miR-1277-5p
- hsa-miR-548i
- hsa-miR-548b-5p
- hsa-miR-1272
- hsa-miR-548ay-5p
- hsa-miR-374a-5p
- hsa-miR-548a-5p
- hsa-miR-548w
- hsa-miR-548aq-5p
- hsa-miR-548ar-5p
- hsa-miR-548l
- hsa-miR-548y

microRNA set: XKR9
